# outer kinetochore

Organism: Nakaseomyces glabratus CBS 138
Source: Gene Ontology annotations
Aspect: cellular component
Evidence codes: IEA electronic annotation

The region of a kinetochore most external to centromeric DNA; this outer region mediates kinetochore-microtubule interactions.

Genes annotated directly (2):
- CAGL0D02684g: part of, IEA
- CAGL0M07898g: part of, IEA

Further genes annotated to more specific terms (2):
- CAGL0E06182g
- NUF2 (kinetochore-associated Ndc80 complex subunit NUF2)

Identifier: GO:0000940
Synonyms: condensed chromosome outer kinetochore; condensed nuclear chromosome outer kinetochore; outer kinetochore of condensed chromosome; outer kinetochore of condensed nuclear chromosome
Parent terms: is a protein-containing complex; part of kinetochore
Child terms with annotated genes: MIS12/MIND type complex (1); Ndc80 complex (2)
